Organism: Homo sapiens
Source: Harmonizome dataset GO Biological Process Annotations 2023
Set type: biological process
Association: gene-biological process associations from curated gene annotations
Measurement: association by literature curation

Genes (16):
UVRAG BECN2 ZNRF3 RNF43 PIK3R4 SH3GLB1 PCSK9 TGFB1 LGMN MVB12A GPRASP1 BECN1 NEDD4 SMURF1 KIF16B SNX25

Gene list: receptor catabolic process
The chemical reactions and pathways resulting in the breakdown of a receptor molecule, a macromolecule that undergoes combination with a hormone, neurotransmitter, drug or intracellular messenger to initiate a change in cell function. (Gene Ontology, GO_0032801)
Link: http://amigo.geneontology.org/amigo/term/GO_0032801
